# ZNF680

Organism: Homo sapiens
Source: miEAA, miRTarBase mature

microRNAs (30):
hsa-miR-103a-3p, hsa-miR-107, hsa-miR-1252-3p, hsa-miR-1301-3p, hsa-miR-1468-3p, hsa-miR-19a-3p, hsa-miR-19b-3p, hsa-miR-26a-5p, hsa-miR-26b-5p, hsa-miR-3145-3p, hsa-miR-3163, hsa-miR-3662, hsa-miR-3682-3p, hsa-miR-4310, hsa-miR-4519, hsa-miR-4676-5p, hsa-miR-4724-5p, hsa-miR-4766-5p, hsa-miR-5047, hsa-miR-548aj-5p, hsa-miR-548aw, hsa-miR-548e-5p, hsa-miR-548f-5p, hsa-miR-548g-5p, hsa-miR-548x-5p,
hsa-miR-575, hsa-miR-6807-5p, hsa-miR-6826-5p, hsa-miR-7156-3p, hsa-miR-7157-5p
